Organism: Rattus norvegicus
Source: Rat Genome Database disease ontology annotations
Evidence codes: ISO sequence orthology

Genes annotated directly (2):
- Lmf1: ISO from CTD; ISO from OMIM; ISO from ClinVar PMID:17994020
- Lpl (lipoprotein lipase): ISO from ClinVar PMID:25741868

Disease: familial lipase maturation factor 1 deficiency
A familial chylomicronemia syndrome characterized by hypertriglyceridemia, chylomicronemia, and decreased lipase activity that has material basis in homozygous mutation in the LMF1 gene on chromosome 16p13.3.
Identifier: DOID:0111422
Synonyms: combined lipase deficiency; familial LMF1 deficiency; lipoprotein lipase deficiency with hepatic triglyceride lipase deficiency; LMF1-related condition; LMF1-RELATED DISORDERS; Lpl And Hl Deficiency
Parent terms: is a autosomal recessive disease; is a familial chylomicronemia syndrome
